Organism: Homo sapiens
Source: ChEA3 tissue library, cervix
Content: genes co-expressed with the factor in samples of this tissue

Co-expressed genes (300):
SERTM1, MEDAG, TAC1, EVX2, GEM, LIMS4, PLAAT5, AC026369.1, ADAMTS1, FAM90A20, DACT1, C1QL2, RBM24, VGLL2, NAP1L5, PWWP3B, FGF7, ASCL1, TWIST2, AC009237.2, FOXF1, RP11-72M10.4, COL1A2, GSC, HOXD13,
CD248, IRS1, ZNF331, WT1, HAND2, LRCH2, KERA, HOXA13, RAB23, STC1, TPST1, NFIL3, HSPB2, B3GALNT2P1, COL24A1, COL14A1, PCDHGA3, DIRC1, WNT2, RP11-11A9.2, SNAP91, PTGER2, ITM2B, ZIM2, RHOQ,
PRRX1, GADD45G, TMOD1, SLC7A8, PCDHGB4, SFRP1, TMEM100, PAM, CALD1, NLGN1, GTF2IP4, NIPAL2, PCDHB3, FAM162B, RXFP1, PCDHA3, DCN, SPHKAP, AXIN2, WBP1L, RET, CHSY1, PLPP4, TFAP2D, AGTR1,
MICU3, ADRA1D, TMEFF1, TRBVB, TSHZ1, VAT1L, CTSK, TSHZ3, GPC6, FOXO1, PCDHB7, H2BW2, PCDHA6, HFM1, HS3ST3A1, MMP2, MMP23A, RASL11B, SNX9, PCDHGB7, C1QTNF5, MTCL3, ZNF804A, TCEAL2, HOXD12,
DIXDC1, NEFM, TACR3, PCDHA8, TMEM252, ELFN1, FAM131B, SLC2A12, STK25P1, AKAP19, LUM, HEPH, C1S, EVA1B, RP11-578F21.10, MLC1, MYZAP, SMPDL3A, CLIC4, PCDHA13, LPAR1, CEMIP, TIMP2, SPON2, ANGPTL2,
RSPO1, PROX1, HS3ST5, BCL2L10, MXRA8, TRPC3, TMSB15A, CPXM1, CLDN23, CYBRD1, XG, PDZRN3, PCDHGA12, GPRASP2, HSD17B14, RSPO2, ADAM33, CXCL12, SLC2A10, RNF144A, CTSO, TCEAL5, C1R, SERINC1, PCDHGB2,
BRINP1, FBLN1, ADAMTS5, PDGFD, CAPN6, MAGEH1, EIF2AP4, COL6A3, PCDHB5, TWIST1, PCDHGA2, CORO2B, MASP1, CNRIP1, PIGFP1, PCDHGB3, MAPK10, WNT5B, XPNPEP2, PENK, PALLD, STON1, METTL24, NDN, HSPE1P26,
WWTR1, PCDHGA11, GPNMB, FMOD, MCHR1, LRFN5, S1PR3, SELENOP, PCDHA7, TMEM132D, CRHR1, DCAF12L2, CDO1, AMOT, TSHB, KIF3C, TMEM35A, SGCB, KCNK2, APPL2, TBC1D3E, DPP4, FNDC4, RASSF3, PF4V1,
TGFB2, PROS1, ID4, NOL4, PDGFRA, DOK5, TCEAL7, CYS1, MAGED4B, SERPINF1, PAMR1, SOBP, KCND2, KANK2, ZC2HC1A, PTGES3P1, PRKAR1A, MSTN, ADAMTS7, SEMA3C, GNA14, LRRN1, FAP, RP4-592A1.4, HSPB6,
FAM20A, HGF, NFATC4, RP11-798K23.5, ANPEP, MAP1B, MAGED4, USP9YP21, MAN1A1, DUSP26, TMEM150C, TMEM196, LRRC66, CHRM2, PGM5P4, HYDIN2, FRZB, COL6A2, EPS8, ARMCX1, FGF20, MDFIC, RP5-944M2.4, SERP2, GRIA3,
TENM4, EMILIN1, SPOCK1, EDNRB, TMEM200A, PCDHGA4, MITF, CYP39A1, OLFML3, GPR161, TMEM204, PCDHB4, MAP1A, CLMP, RP11-578O24.2, SPATA18, THBS2, MMP16, GYPC, FAM90A11, EIF3KP1, MKX, SGIP1, PLPP1, GSTA4,
OSR2, POMC, ZEB1, ZMAT4, CATSPERT, EFEMP2, MIMS2, ZDHHC2, NAP1L3, CH17-333M13.1, PCDHA2, KIAA1755, NR2F2, PBXIP1, RSPO3, PURG, TCAF1, NPR2, RP11-137N23.1, PRKG2, LOC100421166, CNTN4, ANKRD33, OLFML2B, CDH13

Transcription factor: MSX2 (msh homeobox 2)
